# bos taruse

Organism: Homo sapiens
Source: Enrichr library Enrichr Users Contributed Lists 2020
Set type: gene lists contributed by users
Resource: https://maayanlab.cloud/Enrichr

Genes (250):
ABCG2, ADAM12, ADAM23, ADAMTS8, ADAMTSL3, ADCK5, ADCY2, AFF4, AGBL4, AKAP3, ALCAM, ANKFN1, ANKH, ANKRD55, ANXA1, ARFGEF1, ARHGAP39, ATP11B, BAIAP2, C6, C7, CACNB2, CACNG5, CACUL1, CAPSL,
CCNT1, CDC42BPA, CMIP, COL22A1, CPSF1, CSMD2, CTBP2, CTNNA2, CTNND2, CTSS, CYP7B1, DENND3, DGAT1, DIP2C, DLG1, DOCK5, DRAXIN, DTX1, ECI2, EDIL3, EDN2, EEF1D, EEF2K, EEPD1, EML5,
ENAH, EPHA5, EPS8, EXOSC4, FAM135B, FAM149A, FAM81A, FAM91A1, FBLN1, FBLN5, FBXO4, FCHSD2, FER1L6, FGGY, FKBP4, FMN2, FOXA3, FRMD4B, GABRA5, GADL1, GALNT6, GC, GCH1, GFRA1, GHR,
GJC1, GLIS2, GML, GNA14, GNAS, GPCPD1, GPIHBP1, GPR20, GPRC5A, GPT, GRINA, GRK5, GUCY2C, HAL, HCN1, HIVEP3, HMGCS1, HNF4G, HS3ST6, IDE, ITGA9, JRK, KCNB2, KCNK9, KCNMA1,
KHDRBS3, KIAA1614, KIZ, KRT40, KRT8, LAMC3, LAX1, LEP, LHPP, LRRC4C, LY6K, LYNX1, LYNX1-SLURP2, MACF1, MAF1, MAPK15, MAST4, MFGE8, MGST1, MINPP1, MPPE1, MRPS30, MTMR12, MYH14, MYRIP,
NABP1, NADK2, NAT1, NAT2, NFIB, NPFFR2, NPR3, NRG3, NUBPL, NUP98, OC90, OPLAH, OSBPL3, OSMR, OTULIN, PARP10, PARP8, PDE4B, PDE4D, PGLYRP1, PHF20L1, PIAS4, PIGN, PIWIL2, PKIA,
PLCB1, PLCG2, PLCXD3, PLEKHA5, PLEKHA6, POFUT3, PPP1R16A, PRKD1, PRLR, PSCA, PTBP2, PTEN, PTK2, PTPRO, RAD51B, RALYL, RANBP3, RASEF, RBFOX2, RECK, RELN, RFX8, RGS10, RHOBTB1, RHPN1,
RNF149, RPAP3, RPL5, RPL8, SCRIB, SDE2, SENP7, SERGEF, SERPINA5, SLA, SLC16A9, SLC1A3, SLC24A2, SLC25A21, SLC39A11, SLC40A1, SLC4A4, SLC6A9, SLC9A9, SLURP1, SMPD5, SMYD3, SND1, SORCS1, SPATC1,
SPOPL, SSBP2, ST3GAL1, STMN2, STXBP4, SUPT3H, SYN3, TAGLN3, TARS2, TBX15, TECRL, TGFA, TM4SF1, TMEFF2, TMEM132C, TMX4, TONSL, TRAFD1, TRAPPC9, TRIM67, TRPC3, TRPM2, TSHZ2, UFL1, UGT1A1,
UGT2A1, ULK4, UNC5B, USB1, VGLL4, VIT, VPS13B, WDHD1, WDR70, YTHDF3, ZBTB11, ZC3H3, ZDHHC21, ZFAT, ZFHX4, ZFYVE26, ZKSCAN8, ZNF341, ZNF483, ZNF618, ZNF623, ZNF696, ZNF7, ZNF831, ZNHIT3
